# cataract

Organism: Mus musculus (genes given as human orthologs)
Source: Harmonizome dataset IMPC Knockout Mouse Phenotypes
Set type: phenotype
Association: gene-phenotype associations from phenotyping studies of knockout mice
Measurement: association by various assays depending on phenotype

Partial or complete opacity of the crystalline lens of one or both eyes that decreases visual acuity and eventually results in blindness. Some cataracts appear in infancy or in childhood, but most develop in older individuals. (Sternberg Diagnostic Surgical Pathology, 3rd ed.). Partial or complete opacity of the crystalline lens of one or both eyes that decreases visual acuity and eventually results in blindness. Some cataracts appear in infancy or in childhood, but most develop in older individuals. (Sternberg Diagnostic Surgical Pathology, 3rd ed.)|Partial or complete opacity on or in the lens or capsule of one or both eyes, impairing vision or causing blindness. The many kinds of cataract are classified by their morphology (size, shape, location) or etiology (cause and time of occurrence). (Dorland, 27th ed) (Experimental Factor Ontology, EFO_0001059)

Genes (305):
SOX21 ZBTB16 TDP1 RNF168 MEI4 VPS4A RBM25 VPS33A PHKG1 RAB39B MAST3 GPCPD1 NUTF2 ANGPTL1 CHORDC1 ABCG8 GAPDH SOWAHA NELL1 NANS CYB5R3 BRD9 COL4A4 SLC30A2 RNF43
ALDH1L1 BAG5 ST8SIA6 SPRYD3 SLC20A2 MACROD1 SLC30A4 OSBP DHX15 BTBD7 DIP2C PDP2 GALK2 OPLAH SORD FYB1 MSH3 MIGA1 AKAP13 RCAN1 PLA2G10 CLPTM1L ATG14 TPK1 MMP2
TP53INP2 ZFP91 TBCE OLFML2B CALCOCO1 IK MIR204 MRGPRX4 LRPAP1 CCDC25 CDK2AP2 CRMP1 PHRF1 KCTD1 P2RX7 TAGAP UBL7 GDI2 PRC1 MRPL36 SERPING1 EBNA1BP2 IL36RN CYP4F8 GNPTAB
TEX2 PRPF39 L2HGDH DYNC1LI1 SARNP ROR2 SPRED2 CDC37L1 DRG1 ULK3 TGDS CHP1 SEPTIN14 CEP55 MYDGF CENPE RBM20 CFAP206 AGL COL16A1 EPC2 PTP4A1 TRAF7 ADAMTSL4 APCDD1
TTYH3 HAGH RNF157 ADAMTS6 ACOXL LSM1 UAP1 PPIE CAPZA1 CDK5RAP3 XPO4 PSMA8 SERPINB2 DSG1 APTX MAPK6 GALNT13 SEMA3F SHPRH MTHFS SLFN14 LGALS13 AP1G1 TSPAN32 TOP2A
LCP2 FAM135A ALAS1 FA2H UGGT1 GGPS1 MAU2 IFIT3 THBS2 PDLIM7 POLR1C TAAR8 CYB561A3 CAPN12 TMEM225 ARVCF VPS37A FBXO5 BZW1 GRIK3 CEP135 HSF4 CLPTM1 MYO15A MYO10
PUDP UCP1 KHSRP SPTLC3 ADAMTS18 RNF135 HK3 CEP43 CSTA PEX6 SLC37A2 FNDC3A FGFR1OP2 DISC1 SLC2A5 CPSF7 PDHX COX20 ACTG2 IL9R C9orf50 MC5R PJA1 TBC1D8 SKIC3
PRKAB1 SSR1 PGBD1 FYCO1 RAF1 F3 TULP2 GRIK5 KDM8 CHCHD2P9 ZNF182 CYP7A1 NOL3 SPZ1 RNASEH2A ADAMTS12 PHF20L1 PEBP1 ZSWIM6 ZC3H11B NIFK WARS1 PCSK6 PRR5-ARHGAP8 INPP5A
PRPF40A NDFIP2 ATG4B HSD17B4 SRR PLEKHA5 REPS2 USP53 TMEM74 HACD3 RTTN SEPTIN11 RNPEPL1 UBN2 SACK1B HIPK4 AGBL1 NT5E HERC1 ATL3 TMEM11 STIM1 FGF10 GRM6 CAMSAP3
MIPOL1 UQCRB HIBCH TRMT9B ST6GALNAC3 FGF9 BLTP1 ARF3 ILKAP CLCA2 SEMA4D B4GALT5 SLC44A3 CHSY1 FRMD6 ADNP2 PPAT KATNIP REV3L YAE1 SLC17A8 ADGRL4 HNF4A CYBA PLXNA4
TLE3 MLLT6 NUP210 CLN8 EPPIN-WFDC6 STIM2 ATN1 SPTAN1 HOOK2 BMS1 HPSE2 PLCB1 FAM216A CSTF3 ZNF629 HMBOX1 PAIP1 SLC38A12 PTPRK GPSM2 EEF1D TNK2 KLK13 CACNA2D2 ZDHHC14
FAM162A ADAMTS14 DENND5B RTN4RL2 TMEM145 NOTUM ELL2 MYLK4 SCAMP2 CDC14A SLC36A1 AGAP9 GZF1 MLH1 S100A1 IGHMBP2 CIB3 IL9 KATNAL1 PRSS8 XBP1 CELSR1 RAB35 PTPN18 METTL5
S100A3 INTS8 HMCN1 MON1A NAALADL2
